Organism: Homo sapiens
Source: Harmonizome dataset COMPARTMENTS Curated Protein Localization Evidence Scores
Set type: cellular component
Association: protein-cellular component associations by integrating evidence from manual literature curation
Measurement: association by literature curation

Genes (13):
PLA2G7, SELENOS, APOM, APOB, APOE, APOC2, APOF, LDLR, APOO, LSR, APOBR, MSR1, SORL1

Set: low-density lipoprotein particle
A lipoprotein particle, rich in cholesterol esters and low in triglycerides that is typically composed of APOB100 and APOE and has a density of 1.02-1.06 g/ml and a diameter of between 20-25 nm. LDL particles are formed from VLDL particles (via IDL) by the loss of triglyceride and gain of cholesterol ester. They transport endogenous cholesterol (and to some extent triglycerides) from peripheral tissues back to the liver. (Gene Ontology, GO_0034362)
